Organism: Sus scrofa
Source: Gene Ontology annotations
Aspect: biological process
Evidence codes: IBA biological aspect of ancestor; IEA electronic annotation; ISS sequence or structural similarity

Genes annotated directly (1):
- SYK (spleen associated tyrosine kinase): involved in, IEA; ISS

Genes annotated directly: involved in, IEA (10):
- ITGAL (integrin subunit alpha L)
- F11R (F11 receptor)
- SELP (selectin P)
- UMOD (uromodulin)
- NT5E (5'-nucleotidase ecto)
- PECAM1 (platelet and endothelial cell adhesion molecule 1)
- APOA4 (apolipoprotein A4)
- EZR (ezrin)
- TNIP1 (TNFAIP3 interacting protein 1)
- ITGB1 (integrin subunit beta 1)

Genes annotated directly: involved in, IBA; IEA (5):
FERMT3, ICAM1, ICAM4, ITGB2, VCAM1

Genes annotated directly: involved in, IBA (8):
CD177, ERN1, ICAM3, OLR1, ICAM2, LOC100512920, JAM2, ICAM5

Further genes annotated to more specific terms (16):
- ADD2 (adducin 2)
- BMP7 (bone morphogenetic protein 7)
- CD44 (CD44 molecule)
- CX3CR1 (C-X3-C motif chemokine receptor 1)
- GCNT1 (glucosaminyl (N-acetyl) transferase 1)
- GPR35 (G protein-coupled receptor 35)
- K7GLG1
- MSN (moesin)
- PODXL2 (podocalyxin like 2)
- S100A8 (S100 calcium binding protein A8)
- S100A9 (S100 calcium binding protein A9)
- SELE (selectin E)
- SELL (selectin L)
- SEMA4D (semaphorin 4D)
- STK10 (serine/threonine kinase 10)
- TNF (tumor necrosis factor)

GO term: leukocyte cell-cell adhesion
The attachment of a leukocyte to another cell via adhesion molecules.
Identifier: GO:0007159
Synonyms: leukocyte adhesion; leukocyte cell adhesion
Parent terms: is a cell-cell adhesion
Child terms with annotated genes: leukocyte adhesion to vascular endothelial cell (15); leukocyte aggregation (8)
